Organism: Homo sapiens
Source: Harmonizome dataset GO Biological Process Annotations 2023
Set type: biological process
Association: gene-biological process associations from curated gene annotations
Measurement: association by literature curation

Genes (60):
ADIPOQ, ADPGK, APOD, ATF4, BRAT1, BRS3, CRTC2, CRY1, DCXR, ENO1, ENO2, ENO3, FBP1, G6PC1, G6PC2, G6PC3, G6PD, GAA, GALM, GCK, GDPGP1, GHRL, GPI, H6PD, HECTD4,
HK1, HK2, HK3, HKDC1, IRS2, KCNJ11, KHSRP, KRT17, LRP5, MDH1, MDH2, OAS1, OMA1, PCK1, PCK2, PER2, PFKFB1, PGAM1, PGAM2, PGK1, PGK2, PGM1, POLR2D, PPARD, PPARGC1A,
SLC25A1, SLC25A10, SLC25A12, SLC25A13, SLC37A4, SLC39A14, SORD, TFAP2B, TKTL1, TPI1

Set: glucose metabolic process
The chemical reactions and pathways involving glucose, the aldohexose gluco-hexose. D-glucose is dextrorotatory and is sometimes known as dextrose; it is an important source of energy for living organisms and is found free as well as combined in homo- and hetero-oligosaccharides and polysaccharides. (Gene Ontology, GO_0006006)
Link: http://amigo.geneontology.org/amigo/term/GO_0006006
